negative regulation of cell motility
Homo sapiens, Harmonizome dataset GO Biological Process Annotations 2015

Any process that stops, prevents, or reduces the frequency, rate or extent of cell motility. (Gene Ontology, GO_2000146)

Link: http://amigo.geneontology.org/amigo/term/GO:2000146
Set type: biological process

Genes (184):
COL3A1, BCR, ADGRG1, CHRD, DLC1, RAP2A, ADIPOQ, ADAM15, GCSAM, EPHA1, EVL, STRAP, ANGPT2, FGF2, VASH1, CLIC4, IGFBP5, SFRP1, RABGEF1, CXCL12, BST2, TACSTD2, SRF, NISCH, TRIB1,
NOTCH1, CCL28, SCAI, IGFBP3, STC1, MMP28, STK24, CD300A, WAS, RAP2C, HAS1, C5, AP1AR, WNT11, PTPRM, SMAD7, ACVR1C, PTPRR, ARHGDIB, GDF2, SULF1, IL33, CNN2, BMP10, THBS1,
AGTR2, TP53INP1, RNF20, AIF1, PLXNB3, ABHD2, PBLD, PTPRG, RNF41, SINHCAF, WASL, TGFBR3, BMP5, FUZ, ABHD6, OLFM1, ARAP3, APOE, ADARB1, TIMP1, RRAS, BRAF, PDCD10, PODN, TIE1,
IL1RN, PDGFB, NR2F2, PTPRU, ARHGAP4, ABR, BMERB1, TPM1, PFN2, APOH, HMOX1, CTNNA1, HMGB1, CYP1B1, CCL25, VCL, GPR173, CSNK2B, PTGER4, PTPRK, DRD2, PTPN23, CITED2, MARVELD3, LDLRAD4,
NODAL, DACH1, KRIT1, CCL2, BCL2, FLCN, GATA3, RGCC, SVBP, OSBPL8, ITGB1BP1, DPEP1, HDAC5, PADI2, KLF4, STAT3, IFITM1, MCC, ENG, PIN1, SPINT2, PLCB1, GTPBP4, SP100, SERPINE1,
GREM1, NOG, NF1, SFRP2, NDRG4, LRP1, ROBO4, EGFL7, TBX5, PTPRJ, DAG1, DLL4, NF2, CXCL13, SRGAP2, PKP2, SLIT2, HYAL2, SRGAP3, GNRH1, NKX2-1, MIA3, DPYSL3, HRG, ANGPT4,
PPARD, ACVRL1, KRT16, SEMA3A, ILK, TCAF1, MMRN2, CCL21, ARHGDIA, APOD, ALOX15B, PTEN, TGFB1, CX3CR1, NHERF1, APEX1, MAP2K5, RAP2B, IL24, SERPINF1, SEMG1, SHH, IL4, KANK1, THY1,
DAB2IP, HOXA7, C5AR2, WNT4, MAGI2, ADA, ADORA1, SEMA6D, SRGAP1
